Organism: Mus musculus
Source: singleCellBase
Tissue: Embryos

Markers, PMID 30787436 (3):
- Hoxa11 (homeobox A11)
- Hoxa2 (homeobox A2)
- Tbx4 (T-box 4)

Cell type: Allantois, Embryos
Papers: A single-cell molecular map of Mouse gastrulation and early organogenesis
